Vismodegib
Homo sapiens, DSigDB

Evidence: approved drug, ChEMBL activity

Targets (1):
- SHH (sonic hedgehog signaling molecule)
